Organism: Candida dubliniensis CD36
Source: Gene Ontology annotations
Aspect: molecular function
Evidence codes: IEA electronic annotation

Genes annotated directly (3):
- GTT11 (Gtt11p): enables, IEA
- GTT13 (Gtt13p): enables, IEA
- URE2 (Ure2p): enables, IEA

GO term: glutathione transferase activity
Catalysis of the reaction: RX + glutathione = an S-substituted glutathione + a halide anion + H+.
Identifier: GO:0004364
Synonyms: glutathione conjugation reaction
Parent terms: is a transferase activity, transferring alkyl or aryl (other than methyl) groups
